Organism: Drosophila melanogaster
Source: Alliance of Genome Resources curated wild-type expression

Genes expressed here (2):
- btl (breathless): (embryonic stage 12, RNA in situ) PMID:9374395; (embryonic stage 13, RNA in situ) PMID:9374395; 1 more
- trh (trachealess): (embryonic stage 14, in situ reporter) PMID:10970878; (embryonic stage 11, in situ reporter) PMID:10970878; 2 more

Structure: tracheal dorsal trunk posterior branch primordium
Posteriorly directed dorsal branch of the tracheal primordium. Fuses to the anterior branch of the dorsal trunk of the tracheal primordium of the next segment posterior to it during stage 14.
Identifier: FBbt:00000223
Synonyms: DTp
Parent terms: is a tracheal branch primordium; is a primary segmental tracheal branch primordium; part of tracheal dorsal trunk primordium
